Organism: Homo sapiens
Source: Alliance of Genome Resources disease annotations
Evidence codes: IAGP association of genotype and phenotype

Associated genes (1):
- PALB2 (partner and localizer of BRCA2): implicated, IAGP

Disease: Fanconi anemia complementation group N
A Fanconi anemia that has material basis in compound heterozygous mutation in the PALB2 gene on chromosome 16p12.
Identifier: DOID:0111094
Synonyms: FANCN
Parent terms: is a monogenic disease; is a Fanconi anemia
